polar microtubule
Gallus gallus, Gene Ontology annotations

Any of the spindle microtubules that come from each pole and overlap at the spindle midzone. This interdigitating structure consisting of antiparallel microtubules is responsible for pushing the poles of the spindle apart.

Identifier: GO:0005827
Synonyms: pole-to-pole microtubule
Parent terms: is a spindle microtubule; part of spindle pole
Aspect: cellular component
Evidence codes: IBA biological aspect of ancestor; IEA electronic annotation

Genes annotated directly (4):
- TUBGCP3 (tubulin gamma complex associated protein 3): located in, IEA
- KLHL22 (kelch like family member 22): is active in, IBA | located in, IEA
- CUL3 (cullin 3): located in, IEA
- KLHL21 (kelch like family member 21): located in, IEA
